Organism: Mus musculus
Source: miEAA, miRPathDB WikiPathways mature

microRNAs (5):
- mmu-miR-339-3p
- mmu-miR-33-5p
- mmu-miR-1900
- mmu-miR-33-3p
- mmu-miR-340-3p

microRNA set: Cholesterol metabolism (includes both Bloch and Kandutsch-Russell pathways)
